Organism: Homo sapiens
Source: KEA3, GTEx.coexp library
Content: genes co-expressed with the kinase across GTEx samples

Co-expressed genes (300):
REG1B, PLPP6, SCTR, CCDC198, CEP170B, DPP10, DLG3, ARPIN, CLDN10-AS1, POU6F2, LINC00543, PGBD5, LGALS2, CRACR2B, RHOXF1P1, EPB41L4B, SHANK2, NDFIP2, BEGAIN, RBPJL, CELA3A, B3GNT4, IMPA2, CAMSAP3, LFNG,
NOMO1, GRPR, OR6T1, ANXA4, C3orf52, PGCKA1, PRSS1, LCMT1, NLE1, CERS4, HTT, EEF1AKMT3, GVQW3, CPA2, MCUR1, HEATR5B, ENC1, TMEM97, GATM, CUZD1, BICDL2, LEFTY1, GCAT, CTRB2, MAP3K21,
LHFPL5, CTRC, LINC01829, SH3YL1, KLK1, KIAA1549, CCDC149, SUCO, SLC30A8, EPHB6, TDH, CREG2, ITPRID2, TOLLIP, PLPP5, NEURL3, BACE1, SLC38A5, SYBU, CPA1, SPTBN2, PRPF19, TPD52, KCNK16, DPP10-AS1,
FAM234B, CELA2A, PAK6, SCAMP5, SERP1, DMBT1L1, NPHS1, SPINK1, CELA3B, SLC3A1, IFT20, SH3GLB2, PGAP4, TOMM20, IAPP, OR4D5, PDCD4, DGCR2, GPR150, OR10G6, AMY2B, LGR4, GUCA1C, REG3G, LINGO2,
AQP8, COL26A1, MNX1-AS2, PLXNA2, ANKRD62, LINC02532, TC2N, PRDX4, FBXW7, TSNARE1, ERICH5, CDRT15P3, ARF5, SHISAL1, ATP13A2, PPP2R2D, QTRT1, SLC16A12, SLC44A3, MNX1-AS1, KCNS1, SLC6A17, PCDHA4, ERO1B, GGT6,
NAA16, ICA1, SEL1L, DAGLA, MCHR2, AZIN1, ONECUT1, LINC01237, ENKD1, OR10G4, GRAMD1C, CFTR-AS1, KIF12, CELA2B, ZNF33B, BCL11A, ZNF706, INS, PTF1A, PSEN2, SYT13, PNLIP, PLA2G1B, KIF3B, GNMT,
TTC19, TRHDE, REG1A, KCNV1, G6PC2, SLC25A22, BRSK2, SLC43A1, CLSTN1, LINC01123, NELL2, UFC1, SPSB4, ARHGEF3, ARHGDIG, SHISAL2B, PRSS3, FBXW12, PDIA2, CTRL, SLC30A2, GSTO2, FSTL4, CAMKK1, LINC01942,
LMF2, DCDC2, SLC4A4, TMED11P, AGAP3, ACVR1B, DCTN2, FAM87A, MAP3K13, PPFIA3, FAM163B, FAM3B, CELP, VPS26B, PTPRN2, OR6M1, ATG2B, CLPSL2, SMPDL3B, GP2, RAB40C, ARSL, GPHA2, GSTA2, TMEM51-AS1,
RNF186, KIRREL2, SRPRB, MNX1, NUDT9, SLC39A5, AGBL4, ELMO3, NELL1, PTPRK, CA12, ARHGEF4, UCN3, CPB1, GPR119, GLP1R, CTRB1, GCG, FAAH2, RTN4RL1, PM20D1, GRASLND, SHC2, TBC1D24, SYCN,
CLPS, PKHD1, PNLIPRP1, BCAT1, MATN4, PRSS16, IGFL4, NR5A2, CYB561, LRFN2, SLC33A1, ARHGAP32, TMEM51, ARL5C, WIPF2, TPST2, LLGL2, AQP12B, RNF212, CLDN10, LINC02347, VPS51, SNHG8, OR8D4, BHLHA15,
TM7SF3, CFTR, TECPR1, TRPV6, KCTD16, FAM174B, TBC1D30, FKBP11, PAK3, SHROOM2, DNMT3B, MCHR1, TAS2R41, NRG4, UBE2R2-AS1, C11orf87, PDX1, SERPINI2, IL22RA1, LMTK2, GMNN, CC2D1A, CEL, MYCL, TEX11,
AQP12A, RNF43, UBA5, MGAT4A, MANEAL, LINC01238, HOMER2, TPRN, LINGO1, CSTPP1, ERP27, AMY1B, CNIH3, XPNPEP1, CAMK1D, TMED6, LINC01143, KCTD15, LINC00339, LINC01625, GALNT11, AMY2A, ZNF98, LINC01007, GABBR2

Kinase: HUNK (hormonally up-regulated Neu-associated kinase)
